Organism: Mus musculus
Source: Enrichr library MGI Mammalian Phenotype 2017
Set type: genes associated with a phenotype

Genes (113):
- a (nonagouti)
- Acadvl (acyl-Coenzyme A dehydrogenase, very long chain)
- Ambn (ameloblastin)
- Apc (APC, WNT signaling pathway regulator)
- Apex1 (apurinic/apyrimidinic endonuclease 1)
- Atad5 (ATPase family, AAA domain containing 5)
- Atm (ataxia telangiectasia mutated)
- Atp2a2 (ATPase, Ca++ transporting, cardiac muscle, slow twitch 2)
- Aurka (aurora kinase A)
- Aurkb (aurora kinase B)
- Bad (BCL2-associated agonist of cell death)
- Becn1 (beclin 1, autophagy related)
- Bhlha15 (basic helix-loop-helix family, member a15)
- Blnk (B cell linker)
- Brca1 (breast cancer 1, early onset)
- Brca2 (breast cancer 2, early onset)
- Brip1 (BRCA1 interacting protein C-terminal helicase 1)
- Cbx7 (chromobox 7)
- Cdc20 (cell division cycle 20)
- Cdkn1a (cyclin dependent kinase inhibitor 1A)
- Cdkn2a (cyclin dependent kinase inhibitor 2A)
- Cdkn2b (cyclin dependent kinase inhibitor 2B)
- Chfr (checkpoint with forkhead and ring finger domains)
- Cop1 (COP1, E3 ubiquitin ligase)
- Cul9 (cullin 9)
- Cxcr3 (C-X-C motif chemokine receptor 3)
- Dgkd (diacylglycerol kinase, delta)
- Dkc1 (dyskeratosis congenita 1, dyskerin)
- Dmtf1 (cyclin D binding myb like transcription factor 1)
- Dnmt1 (DNA methyltransferase 1)
- Dph1 (diphthamide biosynthesis 1)
- E2f1 (E2F transcription factor 1)
- Eaf2 (ELL associated factor 2)
- Exo1 (exonuclease 1)
- Fancm (Fanconi anemia, complementation group M)
- Fas (Fas cell surface death receptor)
- Fbxo4 (F-box protein 4)
- Fen1 (flap structure specific endonuclease 1)
- Fhit (fragile histidine triad gene)
- Fzr1 (fizzy and cell division cycle 20 related 1)
- Glipr1 (GLI pathogenesis related 1)
- Gpx7 (glutathione peroxidase 7)
- Hace1 (HECT domain and ankyrin repeat containing, E3 ubiquitin protein ligase 1)
- Hmgn1 (high mobility group nucleosomal binding domain 1)
- Htatip2 (HIV-1 Tat interactive protein 2)
- Kitl (kit ligand)
- Kras (Kras proto-oncogene, GTPase)
- Lig1 (ligase I, DNA, ATP-dependent)
- Lzts1 (leucine zipper, putative tumor suppressor 1)
- Mcm4 (minichromosome maintenance complex component 4)
- Mcm9 (minichromosome maintenance 9 homologous recombination repair factor)
- Mdm2 (MDM2 proto-oncogene)
- Men1 (multiple endocrine neoplasia 1)
- Met (met proto-oncogene, receptor tyrosine kinase)
- Mir146 (microRNA 146)
- Mlh1 (mutL homolog 1)
- Atr (ataxia telangiectasia and Rad3 related)
- Mmp7 (matrix metallopeptidase 7)
- Mmp8 (matrix metallopeptidase 8)
- Msh2 (mutS homolog 2)
- Msh6 (mutS homolog 6)
- Nbn (nibrin)
- Ndrg2 (N-myc downstream regulated gene 2)
- Neil1 (nei endonuclease VIII-like 1 (E. coli))
- Nf1 (neurofibromin 1)
- Pax6 (paired box 6)
- Pcyt1b (phosphate cytidylyltransferase 1, choline, beta isoform)
- Pinx1 (PIN2/TERF1 interacting, telomerase inhibitor 1)
- Plk1 (polo like kinase 1)
- Plk3 (polo like kinase 3)
- Pml (promyelocytic leukemia)
- Pold1 (polymerase (DNA directed), delta 1, catalytic subunit)
- Pole (polymerase (DNA directed), epsilon)
- Ppard (peroxisome proliferator activator receptor delta)
- Prdm2 (PR domain containing 2, with ZNF domain)
- Prdx1 (peroxiredoxin 1)
- Prkar1a (protein kinase, cAMP dependent regulatory, type I, alpha)
- Ptch1 (patched 1)
- Pten (phosphatase and tensin homolog)
- Ptprj (protein tyrosine phosphatase receptor type J)
- Ranbp2 (RAN binding protein 2)
- Rb1 (RB transcriptional corepressor 1)
- Rbm38 (RNA binding motif protein 38)
- Rint1 (RAD50 interactor 1)
- S100a4 (S100 calcium binding protein A4)
- Sirt2 (sirtuin 2)
- Slc33a1 (solute carrier family 33 (acetyl-CoA transporter), member 1)
- Smad4 (SMAD family member 4)
- Smarca4 (SWI/SNF related, matrix associated, actin dependent regulator of chromatin, subfamily a, member 4)
- Smarcb1 (SWI/SNF related BAF chromatin remodeling complex subunit B1)
- Smurf2 (SMAD specific E3 ubiquitin protein ligase 2)
- Sod2 (superoxide dismutase 2, mitochondrial)
- Spart (spartin)
- Spi1 (Spi-1 proto-oncogene)
- Srpx (sushi-repeat-containing protein)
- Stag1 (STAG1 cohesin complex component)
- Stk11 (serine/threonine kinase 11)
- Tbrg1 (transforming growth factor beta regulated gene 1)
- Tgfb1 (transforming growth factor, beta 1)
- Tgfbi (transforming growth factor, beta induced)
- Tlr3 (toll-like receptor 3)
- Tnk1 (tyrosine kinase, non-receptor, 1)
- TP53BP2
- TP63
- Trim37 (tripartite motif-containing 37)
- Trim62 (tripartite motif-containing 62)
- Trp73 (transformation related protein 73)
- Tsc1 (TSC complex subunit 1)
- Tsc2 (TSC complex subunit 2)
- Blm (Bloom syndrome, RecQ like helicase)
- Wrn (Werner syndrome RecQ like helicase)
- Wwox (WW domain-containing oxidoreductase)
- Xpa (xeroderma pigmentosum, complementation group A)

Gene set: MP:0002020 increased tumor incidence
